Disease: swine influenza
Species: Mus musculus
Database: Alliance of Genome Resources disease annotations
Description: An influenza that results in infection located in respiratory tract of pigs and humans, has material basis in Influenza C virus (Gammainfluenzavirus influenzae), or has material basis in Influenza A virus (Alphainfluenzavirus influenzae) including subtypes (H1N1, H1N2, H3N1, H3N2, and H2N3), which are transmitted by direct contact with infected pigs. The infection in humans has symptom fever, has symptom lethargy, has symptom lack of appetite, has symptom coughing, has symptom runny nose, has symptom sore throat, has symptom nausea, has symptom vomiting, and has symptom diarrhea.
Identifier: DOID:0050211
Parent terms: is a influenza
Evidence codes: IEA electronic annotation

Associated genes (2):
- Aicda (activation-induced cytidine deaminase): marker via orthology, IEA based on AICDA (Hsa)
- Pik3cg (phosphatidylinositol-4,5-bisphosphate 3-kinase catalytic subunit gamma): implicated via orthology, IEA based on PIK3CG (Hsa)
